# box H/ACA snoRNP assembly

Organism: Dictyostelium discoideum
Source: Gene Ontology annotations
Aspect: biological process
Evidence codes: IBA biological aspect of ancestor; IEA electronic annotation

The aggregation, arrangement and bonding together of proteins and a box H/ACA snoRNA to form a box H/ACA small nucleolar ribonucleoprotein (snoRNP) complex.

Genes annotated directly (2):
- DDB_G0269304 (hypothetical protein): involved in, IEA; IBA
- DDB_G0276085 (hypothetical protein): involved in, IEA; IBA

Identifier: GO:0000493
Synonyms: box H/ACA small nucleolar ribonucleoprotein complex assembly
Parent terms: is a small nucleolar ribonucleoprotein complex assembly
